Organism: Homo sapiens
Source: ChEA3 tissue library, skin
Content: genes co-expressed with the factor in samples of this tissue

Co-expressed genes (300):
RP11-71C5.2, VN1R107P, EFCAB9, ASS1P2, HAPSTR1, TAS2R18P, AC004945.1, RP11-347C12.12, GCC2, ZNF426, RAF1P1, OR2A42, CIMAP1C, EPC1, AP004289.2, AC010150.1, LRP2BP, MBNL1, DBT, TMF1, ATP5MKP1, SETD2, CLDN22, RP11-256K9.1, PDCL3P6,
TAOK1, ZNF441, CCDC85A, LCORL, RP11-478C1.8, NRIP1, FSD1L, AC011225.1, UBA6, PIEZO1P1, AL138706.1, REV1, ZNF639, RP5-849L7.1, RP11-96C23.11, AC112229.1, RP11-893G17.4, GPATCH2L, RB1CC1, SRFBP1, RP11-4M23.7, CHIC1, GLS, AP5M1, LCOR,
RBM41, CNKSR3, DST, RBL1, RP11-369K17.2, AC005752.10, USP16, RP11-390G14.1, POM121L7P, WDR7, ASPH, VCPIP1, NFAT5, IVD, GEN1, AK3P5, SMAD2, NF1, SPIN3, CHD2, CDK6, TBC1D19, RP11-752G15.4, EIF5P1, EPG5,
DOCK5, DGKE, CPLANE1, RP11-745A24.1, DGKH, RP11-689J19.1, ERBIN, SCAF11, DENND1B, LRCH3, CASS4, FRMD6, SPCS3, SLC4A7, FAS, SBF2, STAM2, TIAM2, FRYL, SAYSD1, RICTOR, APC, OMG, BDP1, PBRM1,
STK4, ZC3HAV1L, SRSF11, DZIP1L, GOLGA4, EOGT, HSPE1P8, THOC2, EFCAB5, DNAJB14, HSPE1P6, RNF169, PSMD10P1, ELF2, NOL9, N4BP2L2, ROCK2, ZBTB38, PDHA1P1, WASHC4, VMP1, CEP95, SOCS4, PHC3, ATXN1,
C5orf24, ZNF655, ZNF543, LNPEP, ERGIC2, NAPG, RFX8, PHF20L1, CENPC, COMMD8, CEP350, UBR2, METTL6, IQGAP1, RP11-161H23.8, ATAD1, MGA, CHD9, SLF2, SBNO1, UHMK1, CD44, SKIL, ARHGAP5, HELZ,
AAK1, XIAP, TYW5, TOR1AIP2, ZNG1A, SLC25A36, STX17, GTF3C3, RALGAPA1P1, NIPBL, PAFAH1B2, FRG1GP, RPS20P15, RGPD5, BCLAF1, EML6, NAA25, TBC1D31, ZNF207, UACA, AKR1B10P2, ZZZ3, RPS20P31, GOPC, PIK3C3,
PTPN14, USP9Y, HIVEP1, ZNF621, PSME4, RUFY2, ZNF708, POMK, KTN1, DOCK7, CFAP20DC, MTX3, METTL15, IRAK1BP1, ZNF587, HERC4, ELL2, RP13-104F24.3, FAM91A1, USP24, DICER1, GNAI3, BOD1L1, DOCK10, SGIP1,
RP11-101P17.14, SF3B1, RP11-974F13.5, TPTE2, COBLL1, STAG1, PPIAP2, THAP6, CSPP1, SNRPEP2, SPTLC2, MYO18A, PMM2, ODCP, NFKBIZ, ZNF470, AFG2A, COPB1, DDX5, SAMD8, CASP8AP2, NDUFAF5, RP11-613F22.6, ETF1P2, TRIP11,
RLIM, RUFY3, CATSPERB, HEATR5A, AFF4, TANC2, MKLN1, GTF2F2, RC3H1, ZNF451, OTUD7B, FEZ2, BLTP1, ZNF148, PALS1, CNST, RASA1, RP11-9J18.1, EPS8, SERPINA10, ZNF442, MED28, RO60, HERC2P9, TNKS,
RP11-176H8.1, RP11-274J15.2, GOLGA8O, FERRY3, RP11-484L7.2, NR3C1, TMEM39A, TRIP12, BLID, UBE2Q2P1, AGL, RNF217, PGAM1P5, WHAMMP3, ARHGAP18, RGPD8, AKAP9, RP11-445J14.1, RANBP2, ANKRD40, WDFY3, NOTCH2NLA, BMS1P2, DENND4A, RP11-158I9.1,
LEAP2, SRGAP1, INPP4B, PSG3, AFG1L, ACMSD, KIAA0586, PRPF40A, RPS6KB1, FAM47E, CCDC88A, PPP1R12A, NCKAP1, ZNF264, FBXO30, PIBF1, NSD3, ITCH, AC254995.1, NIBAN3, RP11-254B13.4, TRERF1, SP140L, GOLGB1, AC073333.1

Transcription factor: CLOCK (clock circadian regulator)
